Organism: Rattus norvegicus
Source: Rat Genome Database disease ontology annotations
Evidence codes: ISO sequence orthology

Genes annotated directly (1):
- Rin2 (Ras and Rab interactor 2): ISO from CTD; ISO from OMIM; ISO from ClinVar PMID:19631308

Disease: Macrocephaly, Alopecia, Cutis Laxa, and Scoliosis
Identifier: DOID:9001912
Synonyms: MACS syndrome; RIN2 SYNDROME; tall forehead, sparse hair, skin hyperextensibility, and scoliosis
Parent terms: is a scoliosis; is a cutis laxa; is a Macrocephaly; is a alopecia
